Relations of Homo sapiens ACMSD in MSigDB transcription factor motif sets, through Pathway Commons

ACMSD has its expression controlled by FOXM1; LEF1; MEF2A; PAX4; REPIN1.